Gene set: mitotic spindle assembly
Species: Homo sapiens
Database: Harmonizome dataset GO Biological Process Annotations 2015
Link: http://amigo.geneontology.org/amigo/term/GO:0090307
Set type: biological process

Genes (22):
- ARHGEF10 (Rho guanine nucleotide exchange factor 10)
- BIRC2 (baculoviral IAP repeat containing 2)
- BIRC3 (baculoviral IAP repeat containing 3)
- BIRC5 (baculoviral IAP repeat containing 5)
- BIRC7 (baculoviral IAP repeat containing 7)
- BIRC8 (baculoviral IAP repeat containing 8)
- CHEK2 (checkpoint kinase 2)
- FLNA (filamin A)
- KIF11 (kinesin family member 11)
- KIF2A (kinesin family member 2A)
- KIF3B (kinesin family member 3B)
- KIFC1 (kinesin family member C1)
- MAP9 (microtubule associated protein 9)
- MYBL2 (MYB proto-oncogene like 2)
- NAIP (NLR family apoptosis inhibitory protein)
- NEK2 (NIMA related kinase 2)
- NLRC4 (NLR family CARD domain containing 4)
- OFD1 (OFD1 centriole and centriolar satellite protein)
- RAB11A (RAB11A, member RAS oncogene family)
- RHOA (ras homolog family member A)
- SPICE1 (spindle and centriole associated protein 1)
- XIAP (X-linked inhibitor of apoptosis)
